Relations of Homo sapiens ENPP7 in MSigDB transcription factor motif sets, through Pathway Commons

ENPP7 has its expression controlled by VDR.